Relations of Homo sapiens FCER1A in curated interaction databases, through Pathway Commons

FCER1A interacts with ANKLE2 (BioGRID) [PMID 33961781]; ARFGEF3 (BioGRID) [PMID 33961781]; ATP7B (BioGRID) [PMID 33961781]; CNNM1 (BioGRID) [PMID 33961781]; COX18 (BioGRID) [PMID 33961781]; DCAKD (BioGRID) [PMID 33961781]; DHFR2 (BioGRID) [PMID 33961781]; ERN1 (BioGRID) [PMID 33961781]; FAHD2A (BioGRID) [PMID 33961781]; FAM118B (BioGRID) [PMID 33961781]; FCER1G (HPRD) [PMID 8752908]; GPD1L (BioGRID) [PMID 33961781]; GPX8 (BioGRID) [PMID 33961781]; HLA-DQA1 (BioGRID) [PMID 33961781]; IGHE (DIP) [PMID 10917520]; ITIH2 (HPRD) [PMID 10917520]; KDM8 (BioGRID) [PMID 33961781]; LMNA (BioGRID) [PMID 24623722]; LTN1 (BioGRID) [PMID 33961781]; MESD (IntAct/BioGRID) [PMID 32296183]; MFAP3 (BioGRID) [PMID 33961781]; MS4A2 (HPRD) [PMID 1535625]; NDFIP1 (BioGRID) [PMID 33961781]; PCNX3 (BioGRID) [PMID 33961781]; PDHB (IntAct/BioGRID) [PMID 21988832].
FCER1A interacts with PI4K2B (BioGRID) [PMID 33961781]; PKLR (BioGRID) [PMID 33961781]; PRSS2 (BioGRID) [PMID 33961781]; SBDS (BioGRID) [PMID 33961781]; SCNN1A (BioGRID) [PMID 33961781]; SEMA4C (BioGRID) [PMID 33961781]; SRC (BioGRID) [PMID 33961781]; STX6 (BioGRID) [PMID 33961781]; SYK (BioGRID) [PMID 9103201]; TNFSF9 (BioGRID) [PMID 33961781]; TOR4A (BioGRID) [PMID 33961781]; VPS52 (BioGRID) [PMID 33961781]; WLS (BioGRID) [PMID 33961781].